Gene list: Reduced Enamel Thickness MP:0002577
Species: Mus musculus
Database: Enrichr library MGI Mammalian Phenotype Level 4 2024
Set type: genes associated with a phenotype
Resource: http://www.informatics.jax.org/

Genes (10):
Dmp1, Grem2, Agpat2, Enam, Amelx, Gja1, Ltbp3, Sp6, Fgf10, Mmp20
